EN
Homo sapiens, Harmonizome dataset DepMap CRISPR Gene Dependency

cell line derived from Endometrial Carcinoma Tumour (Cell Model Passports, SIDM01045)

Link: https://depmap.org/portal/cell_line/ACH-000978
Set type: cell line
Association: gene-cell line associations by sensitivity of cell line to gene knockdown
Measurement: relative cell proliferation

Genes (1044):
MVB12B, ZNF324, C10orf62, CREBL2, CRY2, FAM24B, OR2D3, BACE2, CA6, MACC1, CLEC4F, FAM47C, GPAM, DEPDC1B, CPZ, LRRC18, FHIT, CHP2, ARFIP2, AXDND1, RAB23, EMILIN3, ZNF440, DNAJC6, POGLUT3,
SECISBP2L, OR8B8, ARF5, SLC12A3, GPM6B, TMPRSS2, STIM2, LIMK2, DAW1, SACK1F, HOXA5, MACF1, FOXO4, ADAMTSL3, RNF32, TNFAIP2, ABHD2, KLK10, MYOM1, IRAK3, OR51E1, CST5, STARD3NL, PCDH20, TP53INP1,
MEIOB, SCTR, GALC, PTPRM, CFAP418, LEFTY2, NPTXR, UHRF2, MIER1, RASGRP1, AMPD3, TECRL, EPHX3, PIP4K2A, C21orf91, TRPC1, APOBEC3B, WDR41, DPYD, DNAJA4, PCDHGC3, IRF1, RIMS1, TMPRSS9, BOK,
IFI44L, SLC5A7, TAS2R14, SLC15A4, RAVER1, FRMD5, RHOBTB3, MDP1, KRTAP22-1, CYP26A1, TBC1D2B, EYA3, SNRPN, CDC14B, CIB2, CTBS, ENTPD4, HES3, OPN4, GBX2, CALHM6, TCHH, H4C3, CD9, A3GALT2,
DNAH10, ACSL6, QDPR, CDX4, GDPD1, EPDR1, ZSCAN5A, CRTAM, CADM2, ME1, XKRX, SYNGR1, SLC4A3, OR51A7, AK8, SLC27A2, ZNF624, TNC, TP53AIP1, OR2K2, TMEM143, CEACAM1, IGSF22, CDK20, LIMS2,
ITGB2, LACTB, PYDC1, SPRR4, CABYR, LIPI, ROCK2, NLGN4X, NEURL1, ARHGEF15, FAM216B, FGL1, IL17B, OPTC, ITPKC, PAQR3, ZNF768, CCDC33, AWAT1, FGD4, GLS2, EXPH5, COL10A1, DIPK1C, OTOR,
ZAR1L, RAB4A, FAM219B, CAMKK1, VPREB1, TEX47, PRKACB, SAYSD1, FLT1, GABRR1, TNFAIP1, SERPINA3, TSPAN14, DCAF4L2, LRRC63, NEU3, SETD9, CRHR2, LMOD1, ANXA2R, ZBTB42, EDEM2, GNG2, PIGN, ELOVL7,
RHOD, RCHY1, SAMD15, HBB, SLC25A11, POU3F3, SHFL, VSIG10L, OTUD7A, FFAR2, AIF1L, PRRX1, FGF11, ATP5MK, MGP, IL4, PBXIP1, LATS1, METRN, DHRS4, PNOC, PSORS1C1, VCPKMT, NFKBID, AGBL3,
ALLC, XIRP2, HDHD3, CHN2, LIN7C, SEPTIN8, MAP2K3, SPDYA, TEF, HSD11B2, CDKL2, RNF133, PLA1A, GAD1, BMPR1B, DBN1, ST8SIA3, HOXC13, PKDREJ, RAB3A, PCDHA4, NDFIP2, ERP44, ITSN1, TSGA10,
FEV, PLA2G4D, SNTN, HELB, ACP2, FASLG, CEACAM6, CREB3L4, OR10A2, IRAK1BP1, PAFAH1B3, SLC6A2, NDUFA12, ZBTB45, UNG, ALKBH7, IGFBP6, PLIN5, THAP2, CRIM1, BMP5, LDOC1, PTF1A, TFCP2L1, HLA-DQB2,
CTSK, VAMP7, METTL26, BTBD7, PRR19, TWF2, PODXL, CCKBR, LRP4, GIGYF1, CXorf65, ZFP37, STAB2, CSTF2, SLC2A12, AK3, KLK12, MATN3, OTUD6A, SOHLH1, ZSWIM7, GJB1, CFAP77, PANX2, ATXN7L1,
SELENON, GPR82, UCN3, TSTD1, ZNF184, ZNF12, CDH22, RTKN2, CMKLR1, OR4P4, TRIM45, SLCO2A1, MXD1, SNURF, SPATA16, RBMXL2, HTR2C, TAL1, TEX14, TNKS2, MB, TRIM63, DNAAF4, PPFIA1, ANO4,
C2orf68, ZNF793, HS3ST6, ZNF787, ADGRD1, DRAM2, HOXB8, RIN1, NRN1, BBS5, CYLC2, ALDH1B1, MAF, TMPRSS11D, NUFIP2, GPX8, NAGA, C6orf15, SMCO3, COL6A1, RAD21L1, SLC22A13, OR52A5, CDSN, ENKD1,
LGALS3BP, LAMTOR5, EDDM3B, ANO5, DCHS2, B4GALT3, ZNF134, IL23R, PCNX2, FRK, TM4SF4, SUSD5, HEXA, LPCAT3, TRIM9, RRAD, CYP4F22, EFCAB9, ZC3H14, RAD23B, SPACA9, RGS2, CTF1, STK17A, ADGRE2,
MTFP1, ZNF792, TAMALIN, ZNF26, SUB1, H2BC1, SERINC3, DUSP19, PTGIS, ZDHHC13, ZNF469, LMNTD2, PLPP2, SLC2A3, CLDN19, TMEM187, ZNF174, PCGF5, LRRC71, DCTPP1, RAB25, GPATCH2, KRT4, PCDHA3, ALKBH3,
MKRN3, TXNDC8, FZD5, ATP8B4, P2RX4, SYT3, FKBP11, FBXO28, CD1D, PROCR, RMND5B, SLC71A2, HELZ, DGKH, NUDT6, HSPB9, MT1X, SAXO2, GPLD1, KMT2B, OBSCN, ERCC6L2, ANP32E, ARRDC2, CSMD1,
IL17RC, ERBB4, WFDC1, KRTAP13-4, FNDC11, PPP1R3G, OPCML, TMEM128, CCDC150, SLC12A8, ZP1, ZNF319, GZMM, ATG4D, ARHGAP27, IL11, TBC1D10C, INKA1, ABCA13, CCNE1, KIF26B, VCPIP1, DNAH1, TCEAL8, CFAP65,
COL6A6, CCDC71L, TCFL5, CACFD1, SETD7, SCML2, DNHD1, FUNDC2, RHBDL3, SMOC2, MAIP1, PGAM5, TENT4B, CNP, TMEM205, OR10A7, KCNC1, TAS2R20, TMEM259, TMLHE, RIC3, TMEM51, TOR1AIP1, FRMD6, GPR157,
GNAI3, SEMA3F, TMEM38B, STAT2, TNNC1, KLK1, HAGH, F2, PMM1, C7orf57, OTOF, HNRNPDL, RNF146, BTNL8, CCL8, PROX2, TOMM20L, PGBD4, FIBP, RBM44, PTPRB, SHISAL2B, RNASE13, IMMP1L, P2RY12,
STX10, NPPC, AMT, XK, ATP2A1, SUSD1, ZNF776, ZBTB22, ASZ1, ROM1, PNMA1, PRICKLE2, GYPE, TDRD5, TRIM7, EFNA2, SCARF2, SMIM10, IQCH, GPR27, DAOA, KLHDC9, C3orf22, TNS2, AAMDC,
LGR4, WNT4, OR5M3, NHLRC1, MCF2, PCDHA12, RWDD1, VMO1, ANKRD53, ZBTB21, DTHD1, ESCO1, CCDC51, PAQR6, KLHL27, ZCCHC12, KBTBD3, LRRTM1, IP6K2, SLC35D1, KLK11, CHST2, MACROD2, PPM1J, CYP2S1,
KIF9, NRGN, LRRC45, MS4A12, LRRC58, ADGRF4, DUS4L, SKIL, RBP3, ZNF747, UBA7, TMEM233, PHTF2, ALKBH2, BTBD9, ATN1, COL18A1, CDH17, EEIG2, MTCL1, UCP2, OR2F2, ISYNA1, ZNF628, ANKRD30B,
ST7, CPLANE1, SLC7A8, ADH6, CNOT6, NTPCR, ADAM15, MPDZ, GNMT, MAGEE1, TLR6, TCEANC2, UBQLNL, NRM, CLN3, CDH19, HS3ST3B1, ZDBF2, DNASE1L1, SERPING1, SERPINA10, RAB6B, SPAG6, PPP1R14A, NAT16,
TPK1, LY96, FYN, GALNT7, TNFRSF8, FAM8A1, ERMARD, ITGBL1, KPNA7, GPR32, KRTAP1-1, RNF135, NF1, NUDT17, CALHM5, AKAP7, ALX1, HSD11B1L, NPM3, CRX, CBY1, CAPN5, CIMIP4, ASB17, GSX1,
MYO1F, PGAP3, FSD1, CHRM5, HIGD1B, RABAC1, SCHIP1, GABPB2, KCTD13, SNED1, ISM2, RAP2A, SAXO1, XPO4, SLC18A2, DERL2, SCLY, ZNF326, GFRA1, NEIL1, SORT1, BRD1, CIC, SLC25A35, DIRAS3,
CD34, TFDP2, NTMT2, HOXB6, SRD5A3, LMBRD2, INPP5F, ACAP3, FGF12, FGF20, SPAG4, FRMPD1, C20orf144, SLC5A10, IGF1, IGSF10, TBX3, TBX4, CHST8, XRCC1, RBPJL, SP140L, PBOV1, TAC3, ACAD8,
C8orf58, UTF1, KANK1, CD302, PRKAB2, OR5M10, ODF1, MESP2, PTH1R, INSRR, TBX22, TTC38, CFAP47, RABL6, SAV1, CPXM1, NT5DC2, RNF181, PDE4B, DZANK1, TM6SF1, DBF4B, LEPROT, EVI5L, TFF2,
PRMT6, IL36R, IGF2, NPHS1, OR52W1, KCNT2, TMEM202, TTLL6, DLX1, PHF3, NOTCH4, SLC47A1, CLVS1, CENPF, DAPK2, TAP1, SLC61A1, ZC3H12A, NKX2-3, HOXD11, PGR, PTHLH, TBC1D22B, CDA, TOR1B,
SMG8, PGBDF, PDP1, DRC1, PRKCD, KLRG2, ARHGAP8, RBFOX1, L3HYPDH, CFAP206, CEBPD, GCDH, CD68, ZDHHC20, CYP11A1, ZGRF1, GALNT12, IGFBP7, NEUROG3, RASGEF1C, HROB, CLEC4A, MBD6, STX17, AJAP1,
SFT2D1, APCS, ZXDA, DTWD2, TGOLN2, HHIPL1, SOWAHB, TOR1AIP2, FMOD, MYNN, MUC1, RTN4, ZSCAN25, RPUSD1, METTL25, PBRM1, COG6, EPHA1, TPO, HSPG2, R3HDM1, PRR32, SOCS4, PMFBP1, DPY19L3,
RDM1, DNAJC30, PIAS2, TRAF3IP2, AKTIP, DUSP3, KLHL13, MAEL, LNPEP, MS4A13, TMEM247, LUZP1, GCNT3, PDXP, SEMG1, GPR146, RARB, MINDY2, GABARAPL2, MACROH2A1, ARHGEF2, SH3KBP1, DTD1, ABCC8, FAM163B,
PRKG2, DTWD1, CALHM1, PFKFB4, MGA, KCNRG, DSG2, ANKRD39, SLC47A2, TEAD2, CYP1B1, RHOF, STC2, KLHDC10, PTOV1, S100A14, DNM3, PVALB, NEURL1B, PADI2, DOCK8, RNASE3, PRKCSH, CPT1A, KRT9,
MELK, ASAH2, SIGLEC7, KRTAP4-9, CYP2J2, PDLIM2, SNAP29, PROK1, UTS2B, DGCR6, CD300LF, CEACAM3, CBLN2, LMO7, NAV1, CBX2, GSTA4, ITGA9, NECAP2, GRAMD4, SLC25A23, FAM219A, ZNF687, PARP15, TMEM154,
EGR2, F3, CAMSAP1, CDCA4, TRARG1, DENND1A, RALGAPA2, PRR7, BCDIN3D, RCN1, MARCKS, USP1, GPR35, OR2T6, C18orf32, PYURF, ZNF695, LVRN, SCNM1, SETX, CYB561D2, SLC9A3, NIM1K, ABHD11, GIMAP7,
GNG3, ASAP3, NOCT, GOLM1, C9, LRRC1, APLP1, BTLA, TTC8, ALPK2, PLEKHA3, RAG1, RINL, ZC2HC1A, ABHD8, BBS10, C19orf33, H2AC21, OR7E24, OSBPL10, KRT5, FAM43B, DRD3, PIWIL1, SYTL4,
CTXN1, FPR3, NEUROG1, DSCAML1, PDS5A, SERPINB7, ANKRD50, SHROOM3, HMCN1, ARHGAP15, RNF183, PIK3C2A, ZNF571, FGF22, TBX5, RGN, STS, LYRM2, SLC6A15, REL, SCNN1B, FUT4, ZNF616, CC2D2A, PRKCE,
ITGA4, PJA2, LRRIQ1, CHTF18, EHD4, ANTXR2, MYEOV, TAS2R43, SLC39A8, KLHL40, SFT2D2, OPN1LW, ST18, GOLM2, OXR1, NDST3, ZNF512B, ACTR3C, PLA2G1B, ZNF180, HOXB5, CORO6, ADCK2, B2M, GJA5,
UQCR11, RBM3, APOBEC3D, NEUROG2, SCARA3, TNNT1, AGO2, VPS33B, TESMIN, SPNS2, BMF, ICOS, EEF1AKMT4, CD276, PLEKHM3, MPV17L2, AP4S1, SIX4, TSPYL6, NAPEPLD, ZPBP, WIPF2, LRRIQ4, CCL2, GNAL,
RHOBTB1, MDH2, UBXN6, FBN3, CLK2, RTL5, CHRNA1, CACNA1G, SLC49A4, MTNR1A, LGI2, PHF21B, VAX1, LAGE3, OR52E8, ZNF177, HOXC10, MPND, SCN4A, SORL1, NUDT7, CALU, ARHGAP11A, BIN1, HPSE2,
KLF16, POLK, ACAA1, CASP14, PHF13, TTC21B, RNF150, WNT7B, EMILIN2, ST3GAL6, RRAGB, SMIM18, SLC4A1AP, KRT20, HEBP2, SIGLEC11, RPL22L1, FBXO4, NEU2, DSP, FAM76B, ABHD15, FAM194C, SAGE1, MUC5B,
ASCL5, CLK1, CA14, ROPN1L, BDKRB2, MRPL1, ATG3, IFT88, DACH2, C9orf152, TAS2R1, SPATA20, PRDM14, LINGO3, SIGLEC8, CTNNAL1, SMIM29, SPRED1, PRDM7, BRMS1, MEX3D, SWSAP1, NOL3, HOXD1, HNRNPA0,
CPXM2, CCIN, LGALSL, VGLL1, NDRG3, CKAP2, CHGA, FAM174C, ATG2B, HECW1, HNRNPH2, AVPI1, TSLP, H3C3, MFNG, TYMP, TAS2R9, NRG2, LGALS14
